# basaloid squamous cell carcinoma

Organism: Homo sapiens
Source: Harmonizome dataset DISEASES Text-mining Gene-Disease Association Evidence Scores
Set type: disease
Association: gene-disease associations from automated text-mining of biomedical literature
Measurement: association by text-mining

A squamous cell carcinoma that has a solid, closely packed growth of cells with hyperchromatic nuclei, scant cytoplasm, small cystic spaces, and foci of necrosis. It has overlying squamous dysplasia, rare foci of overt keratinization, and/or coexistent keratinizing squamous cell carcinoma. (Human Disease Ontology, DOID_5522)

Genes (55):
- CA5BP1 (carbonic anhydrase 5B pseudogene 1)
- KRT5 (keratin 5)
- KRT14 (keratin 14)
- TP53 (tumor protein p53)
- SYP (synaptophysin)
- PTGER4 (prostaglandin E receptor 4)
- KRT7 (keratin 7)
- CDKN2A (cyclin dependent kinase inhibitor 2A)
- ARHGAP32 (Rho GTPase activating protein 32)
- ENO2 (enolase 2)
- PCNA (proliferating cell nuclear antigen)
- DUSP3 (dual specificity phosphatase 3)
- KRT8 (keratin 8)
- TAGLN (transgelin)
- NKX2-1 (NK2 homeobox 1)
- BCL2 (BCL2 apoptosis regulator)
- KRT13 (keratin 13)
- TLE1 (TLE family member 1, transcriptional corepressor)
- SFRP5 (secreted frizzled related protein 5)
- KRT4 (keratin 4)
- CNN1 (calponin 1)
- CD5 (CD5 molecule)
- IVL (involucrin)
- APOLD1 (apolipoprotein L domain containing 1)
- SFRP4 (secreted frizzled related protein 4)
- SOX4 (SRY-box transcription factor 4)
- KRT17 (keratin 17)
- B3GAT1 (beta-1,3-glucuronyltransferase 1)
- UMPS (uridine monophosphate synthetase)
- SSX1 (SSX family member 1)
- SELENBP1 (selenium binding protein 1)
- KRT10 (keratin 10)
- SFRP2 (secreted frizzled related protein 2)
- WIF1 (Wnt inhibitory factor 1)
- AXIN2 (axin 2)
- MCRIP2 (MAPK regulated corepressor interacting protein 2)
- AXIN1 (axin 1)
- ENG (endoglin)
- CYLD (CYLD lysine 63 deubiquitinase)
- CCND1 (cyclin D1)
- SMARCB1 (SWI/SNF related BAF chromatin remodeling complex subunit B1)
- TP63 (tumor protein p63)
- SFRP1 (secreted frizzled related protein 1)
- SERPINB3 (serpin family B member 3)
- KRT20 (keratin 20)
- CDH1 (cadherin 1)
- CHGA (chromogranin A)
- ANG (angiogenin)
- ENO1 (enolase 1)
- DKK1 (dickkopf Wnt signaling pathway inhibitor 1)
- VIM (vimentin)
- KITLG (KIT ligand)
- DPYD (dihydropyrimidine dehydrogenase)
- SOX2 (SRY-box transcription factor 2)
- CA9 (carbonic anhydrase 9)
